erythrokeratodermia variabilis et progressiva 4
Danio rerio, Alliance of Genome Resources disease annotations

An erythrokeratodermia variabilis that is characterized by severe lesions of thick scaly skin on the face and genitals, as well as thickened, red, and scaly skin on the hands and feet and that has material basis in compound heterozygous mutation in the KDSR gene on chromosome 18q21.

Identifier: DOID:0080250
Synonyms: EKVP4
Parent terms: is a erythrokeratodermia variabilis; is a autosomal recessive disease
Evidence codes: IEA electronic annotation

Associated genes (1):
- kdsr (3-ketodihydrosphingosine reductase): implicated via orthology, IEA based on KDSR (Hsa)
